Organism: Homo sapiens
Source: miEAA, miRPathDB Reactome mature

microRNAs (16):
hsa-miR-130a-3p, hsa-miR-130b-3p, hsa-miR-186-5p, hsa-miR-301a-3p, hsa-miR-301b-3p, hsa-miR-324-5p, hsa-miR-331-3p, hsa-miR-3666, hsa-miR-4295, hsa-miR-454-3p, hsa-miR-488-3p, hsa-miR-615-3p, hsa-miR-651-3p, hsa-miR-653-5p, hsa-miR-668-5p, hsa-miR-92a-3p

microRNA set: p53-Independent G1/S DNA damage checkpoint
